Vitamin B6 metabolism
Homo sapiens, miEAA, miRPathDB KEGG mature

microRNAs (6):
hsa-miR-7162-5p, hsa-miR-516a-3p, hsa-miR-2115-5p, hsa-miR-3121-3p, hsa-miR-18a-5p, hsa-miR-516b-3p
